Organism: Bos taurus
Source: Gene Ontology annotations
Aspect: molecular function
Evidence codes: IEA electronic annotation; ISS sequence or structural similarity

Genes annotated directly (1):
- SARS1 (seryl-tRNA synthetase 1): enables, ISS; IEA

GO term: selenocysteine-tRNA ligase activity
Catalysis of the reaction: tRNASec + L-Ser + ATP = Ser-tRNASec + AMP + diphosphate.
Identifier: GO:0098619
Parent terms: is a aminoacyl-tRNA ligase activity
